# PMC6478763 F1

Organism: Homo sapiens
Source: Enrichr library PFOCR Pathways 2023
Set type: genes read from a pathway figure of a published paper
Resource: https://pfocr.wikipathways.org/

Genes (17):
- AKT1 (AKT serine/threonine kinase 1)
- AKT3 (AKT serine/threonine kinase 3)
- BRAF (B-Raf proto-oncogene, serine/threonine kinase)
- CCND1 (cyclin D1)
- DUSP4 (dual specificity phosphatase 4)
- FOSL1 (FOS like 1, AP-1 transcription factor subunit)
- FZD7 (frizzled class receptor 7)
- HRAS (HRas proto-oncogene, GTPase)
- JUN (Jun proto-oncogene, AP-1 transcription factor subunit)
- KRAS (KRas proto-oncogene, GTPase)
- MITF (melanocyte inducing transcription factor)
- NRAS (NRAS proto-oncogene, GTPase)
- RYK (receptor like tyrosine kinase)
- SMAD3 (SMAD family member 3)
- SOX10 (SRY-box transcription factor 10)
- SRC (SRC proto-oncogene, non-receptor tyrosine kinase)
- STAT3 (signal transducer and activator of transcription 3)

Study: PMC6478763
